Organism: Xenopus tropicalis
Source: Alliance of Genome Resources disease annotations
Evidence codes: IEA electronic annotation

Associated genes (1):
- mast3 (microtubule associated serine/threonine kinase 3): implicated via orthology, IEA based on MAST3 (Hsa)

Disease: developmental and epileptic encephalopathy 108
A developmental and epileptic encephalopathy characterized by onset of multiple types of seizures in the first 2 years of life that has material basis in heterozygous mutation in the MAST3 gene on chromosome 19p13.
Identifier: DOID:0070394
Synonyms: DEE108; early infantile epileptic encephalopathy 108
Parent terms: is a autosomal dominant disease; is a developmental and epileptic encephalopathy
